glycerol-3-phosphate dehydrogenase complex
Homo sapiens, miEAA, miRPathDB GO Cellular component mature

microRNAs (1):
hsa-miR-21-5p
